Set: PMC7453447-Supplementary data.xlsx-Supplementary Data 4-Supplementary Data 4 List Of Up-Regulation Genes In HCC From TCGA
Species: Homo sapiens
Database: Enrichr library Rummagene signatures
Study: PMC7453447
Set type: gene sets mined from supplementary tables of open-access papers
Resource: https://rummagene.com/

Labelled up (1885):
AADAT, AASS, AATF, ABCA8, ABCA9, ABCB6, ABCC9, ABHD12, ABLIM3, ACACB, ACAD11, ACADL, ACADS, ACADVL, ACAP3, ACBD6, ACCS, ACLY, ACOT12, ACP5, ACP6, ACSL1, ACSL4, ACSM1, ACSM3,
ACSM5, ACTN4, ADAM15, ADAMTS1, ADAMTS13, ADAMTS2, ADAMTSL2, ADAT2, ADCK2, ADCY1, ADGRA3, ADGRG7, ADH1A, ADH1B, ADH1C, ADH4, ADIPOR1, ADM2, ADRA1A, ADRA1B, ADRA2B, ADSL, AFM, AFP, AGAP1,
AGBL5, AGER, AGPAT1, AGXT2, AIDA, AIMP2, AKAP17A, AKAP17BP, AKIP1, AKR1B10, AKR1B15, AKR1C1, AKR1C2, AKR1C3, AKR1C4, AKR1D1, AKR7A2, AKR7A3, AKR7L, ALDH1A1, ALDH3A1, ALDH8A1, ALDOA, ALG1, ALG1L2,
ALG3, ALG8, ALKAL2, ALKBH2, ALMS1, ALPL, ALYREF, AMDHD1, AMN, ANAPC11, ANGPTL6, ANK3, ANKRD29, ANKRD39, ANLN, ANO10, ANXA10, ANXA11, ANXA13, ANXA2, ANXA2P2, AP1M2, AP1S1, AP3B1, APIP,
APLN, APOA2, APOA4, APOA5, APOBEC3B, APOBEC3D, APOBEC3F, APOBEC3G, APOBEC3H, APOC2, APOE, APOF, APOLD1, AQP3, ARF1, ARF3, ARGLU1, ARHGAP10, ARHGEF39, ARL2, ARMH1, ARPC1A, ARPC1B, ARPC3, ARPC5,
ARRDC2, ARV1, ASF1B, ASPDH, ASPG, ASPH, ASPM, ATAD2, ATF3, ATF5, ATIC, ATOH8, ATOX1, ATP1A1, ATP1B1, ATP1B3, ATP5F1E, ATP5F1EP2, ATP5MC1, ATP5MC2, ATP5MF, ATP5MG, ATP5MGL, ATP5PD, ATP6AP1,
ATP6V0B, ATP6V0E1, ATP6V1C1, ATP6V1D, ATP6V1E1, ATP6V1F, ATP6V1H, ATRAID, ATRN, AURKA, AURKB, AUTS2, AVPR1A, AZGP1, B3GAT1, B3GNT3, B3GNT5, B9D1, BAG6, BAMBI, BANF1, BAX, BBLN, BBOX1, BCAM,
BCAP31, BCHE, BCL2L12, BCL3, BCL6, BCO2, BEX1, BEX2, BEX3, BGN, BICDL1, BIRC5, BLOC1S1, BLVRA, BMPER, BOLA1, BOLA2, BOLA2B, BOLA3, BOP1, BPGM, BPNT1, BRIX1, BRMS1, BROX,
BSG, BTF3, BTG3, BUB1, BUB1B, BUD23, BUD31, BYSL, BZW2, C1QA, C1QTNF1, C1QTNF5, C1R, C6, C7, C8A, C9, CACNA1H, CACNB2, CACYBP, CADM1, CALM3, CALR, CAMK2B, CANT1,
CANX, CAP2, CAPG, CAPN2, CAPN3, CAPNS1, CAPRIN1, CASK, CAV1, CBFA2T3, CBR1, CBS, CBX1, CBX8, CCBE1, CCDC107, CCDC167, CCDC196, CCDC198, CCDC28B, CCDC34, CCDC80, CCDC86, CCHCR1, CCL15,
CCL18, CCL19, CCL20, CCL21, CCL23, CCL3, CCL3L1, CCL3L3, CCN1, CCNA2, CCNB1, CCNB2, CCNE1, CCNL1, CCNL2, CCT3, CCT4, CCT5, CCT6A, CCT7, CD151, CD1D, CD209, CD24, CD248,
CD2BP2, CD320, CD34, CD36, CD3D, CD5L, CD63, CD74, CDA, CDC123, CDC20, CDC25C, CDC45, CDC6, CDCA3, CDCA5, CDCA8, CDH13, CDHR2, CDK1, CDK11A, CDK11B, CDK4, CDK5, CDKN2A,
CDKN2B, CDKN2C, CDKN3, CDT1, CENATAC, CENPA, CENPF, CENPH, CENPK, CENPL, CENPM, CENPN, CENPU, CENPW, CEP131, CES3, CES4A, CETN2, CFHR3, CFHR4, CFL1, CFP, CGREF1, CHAF1A, CHCHD3,
CHCHD6, CHEK1, CHMP2A, CHMP4B, CHMP4BP1, CHRD, CHRNA4, CHST4, CIDEB, CITED2, CKAP2, CKAP4, CKB, CKLF, CKS1B, CKS2, CLASRP, CLDN10, CLDN15, CLDN2, CLDN7, CLEC14A, CLEC1B, CLEC4G, CLGN,
CLIC1, CLN3, CLN6, CLRN3, CLTA, CLTRN, CMSS1, CMTM7, CNDP1, CNIH4, CNPY2, CNTFR, CNTN3, COA3, COA6, COCH, COL15A1, COL1A1, COL1A2, COL27A1, COL4A1, COL4A2, COLEC10, COLEC11, COMMD4,
COMMD5, COP1, COPA, COPG2, COPS6, COPS9, COPZ1, CORO1B, COX20, COX4I2, COX6A1, COX6A2, COX6B1, COX6C, COX7A2, COX7A2P2, COX7B, COX7C, COX8A, COXFA4, COXFA4L2, CPD, CPE, CPEB3, CPED1,
CPQ, CPSF3, CPT1B, CPVL, CRHBP, CRIP1, CRNKL1, CRP, CRTAP, CRYBG2, CSAD, CSE1L, CSF3R, CSNK2B, CSRNP1, CSTB, CSTF2, CTHRC1, CTNNA1, CTNNBL1, CTSA, CTSC, CTSD, CTSH, CTSS,
CUEDC1, CUTA, CXCL1, CXCL10, CXCL12, CXCL14, CXCL2, CXCL3, CXCL9, CYB5R1, CYC1, CYP1A1, CYP1A2, CYP21A1P, CYP21A2, CYP26A1, CYP2A13, CYP2A6, CYP2A7, CYP2B6, CYP2C18, CYP2C19, CYP2C9, CYP2D6, CYP2D7,
CYP2E1, CYP39A1, CYP3A43, CYP3A5, CYP4A11, CYP4A22, CYP7A1, CYP8B1, CYRIB, CYSTM1, CYTH2, DAD1, DAP3, DAPK2, DARS2, DAXX, DBH, DBN1, DBNDD1, DBNDD2, DBP, DCAF13, DCDC2, DCK, DCN,
DCTN2, DCTPP1, DDAH2, DDOST, DDX3Y, DDX41, DEFA5, DEPTOR, DERL1, DES, DHFR, DHFR2, DHODH, DHRS7, DHX9, DIPK2B, DLGAP5, DLL4, DNAJB11, DNAJC12, DNASE1L3, DNASE2, DNHD1, DNPH1, DOCK5,
DOLK, DPCD, DPH1, DPM3, DPP3, DPP4, DPT, DPY30, DRAP1, DRG1, DSN1, DTD1, DTL, DTNA, DTNBP1, DTX1, DTX4, DTYMK, DUSP1, DUSP23, DUSP9, DYNC1H1, DYNLL1, DYNLRB1, E2F1,
EBF4, ECHDC2, ECM1, ECSCR, ECT2, EEF1A2, EEF1D, EEF1G, EFCAB11, EFHD1, EFNA4, EFTUD2, EGR1, EHD4, EHMT2, EIF2D, EIF3C, EIF3CL, EIF3D, EIF3E, EIF3H, EIF3K, EIF3M, EIF6, ELOB,
ELOC, ELOVL1, ELOVL2, EMC2, EMC3, EMC4, EMCN, EMP1, ENAH, ENGASE, ENO3, ENPP2, ENSA, ENTREP3, ENY2, EPHX1, EPHX2, EPO, EPOR, EPRS1, EPS8L3, ERGIC3, ERICH5, ERRFI1, ESM1,
ESR1, ETFDH, ETV4, EVL, EXO1, EXOC3L4, EXOC4, EXOSC4, EXOSC5, EZH2, F5, F9, FABP4, FABP5, FABP5P3, FAM13A, FAM151A, FAM163B, FAM180A, FAM193B, FAM20B, FAM222A, FAM229A, FAM241B, FAM3B,
FAM50A, FANCC, FANCD2, FANCI, FASN, FAT1, FAU, FBL, FBLN1, FBLN7, FBP1, FBXO32, FCGR2A, FCGR2B, FCGR2C, FCN1, FCN2, FDPS, FEN1, FGB, FGL1, FHIP2B, FHIT, FIBP, FITM1,
FKBP11, FKBP1A, FKBP1C, FKBP9, FKBPL, FLAD1, FLVCR1, FLYWCH2, FN3K, FNBP4, FNDC4, FOLR2, FOLR3, FOS, FOSB, FOXM1, FOXRED2, FPR1, FST, FTH1, FTL, FUCA2, FXYD1, FXYD5, FYB2,
G0S2, G6PD, GABBR1, GABRD, GADD45B, GASK1A, GBA1, GBP1, GBP2, GBP3, GBP4, GBP7, GCGR, GCH1, GCKR, GDF15, GDF2, GEMIN6, GET3, GGCT, GGH, GGPS1, GGT5, GGTA1, GHR,
GINS1, GINS2, GJA1, GJA5, GLA, GLB1, GLMP, GLS2, GLUL, GLYAT, GM2A, GMNN, GMPS, GNAO1, GNAZ, GNMT, GNPAT, GNS, GOLM1, GOLPH3L, GPAA1, GPANK1, GPATCH4, GPC3, GPD1,
GPKOW, GPM6A, GPNMB, GPSM1, GRAMD1A, GRAMD1C, GREM2, GRK6, GRN, GSN, GSTM1, GSTM2, GSTM5, GSTT2, GSTT2B, GSTZ1, GTF2A2, GTF2IRD1, GYS2, H1-0, H1-2, H2AC18, H2AC19, H2AJ, H2AX,
H2AZ1, H2AZ2, H2BC13, H3-3A, H3-5, H4C1, H4C11, H4C12, H4C13, H4C14, H4C15, H4C16, H4C2, H4C3, H4C4, H4C5, H4C6, H4C8, H4C9, HACD3, HAL, HAMP, HAND2, HAO2, HAPLN4,
HAUS1, HAUS4, HAX1, HBA1, HBA2, HBB, HBD, HCFC1R1, HCST, HDAC11, HDGFL2, HELLS, HEPACAM, HEXA, HEXB, HFE, HGF, HGFAC, HGH1, HHIP, HIGD1B, HIGD2A, HIGD2B, HJURP, HK3,
HKDC1, HLA-DMA, HLA-DMB, HLA-DQA1, HLA-DQA2, HLA-DQB1, HLA-DQB2, HLA-DRA, HLA-DRB1, HLA-DRB3, HLA-DRB4, HLA-DRB5, HM13, HMGA1, HMGB2, HMGN1, HMGN2, HMMR, HNRNPA1, HNRNPA1L2, HNRNPA1L3, HNRNPA3, HOGA1, HOMER3, HOOK2,
HP, HPGD, HPR, HPX, HRAS, HRCT1, HSD11B1, HSD17B13, HSP90AB1, HSP90AB3P, HSPA4, HSPB1, HSPG2, HTATIP2, HTATSF1, ICAM2, ID1, IDO2, IFI27, IFI27L1, IFI27L2, IFI30, IFI35, IFITM10, IFT52,
IGBP1, IGBP1C, IGF1, IGF2, IGF2BP2, IGFALS, IGFBP3, IGSF8, IGSF9, IK, IL1RAP, IL33R, IL3RA, IL4R, ILF2, IMMP2L, IMPDH2, INAVA, INHBB, INMT, IP6K3, IQGAP3, IRAK1, IRF6, ISG15,
ISG20, ITGA6, ITGB1BP1, ITGB3BP, ITGB4, ITIH2, ITPKA, JCAD, JCHAIN, JMJD4, JMJD7-PLA2G4B, JPT1, KAZN, KBTBD11, KCND3, KCNK5, KCNN2, KCTD17, KDELR3, KDM8, KIF20A, KIF23, KIF2C, KIF4A, KIF4B,
KIFAP3, KIFC1, KLHDC3, KMO, KNL1, KNSTRN, KPNA2, KRT13, KRT23, KRTCAP2, KRTCAP3, LAGE3, LAMA3, LAMA4, LAMC1, LAMP2, LAMTOR2, LAMTOR4, LAPTM4B, LAPTM5, LASP1, LCAT, LCMT1, LCN12, LCN2,
LEF1, LENG8, LGALS3, LGALS3BP, LGALS4, LGALS9, LGALS9B, LGALS9C, LHX2, LIFR, LIG1, LILRA1, LILRA2, LILRA3, LILRA4, LILRA6, LILRB1, LILRB2, LILRB5, LIPG, LMAN2, LMCD1, LMNA, LMNB1, LOXL2,
LOXL4, LPIN3, LRCOL1, LRG1, LRP11, LRPAP1, LRRC1, LSM2, LSM4, LSM7, LSM8, LSMEM1, LTB, LTB4R, LY6E, LY6G5B, LY96, LYPD1, LYPLAL1, LYRM4, LYVE1, LYZ, MAB21L4, MACROH2A1, MAD2L1,
MAF1, MAGED1, MAGED2, MAGOHB, MAMDC4, MAN1C1, MAN2B1, MANBAL, MANEAL, MAP1S, MAP2, MAPK3, MAPK8IP3, MAPRE1, MARCKS, MARCKSL1, MARCO, MAT1A, MATCAP1, MAZ, MBL2, MCAM, MCC, MCM2, MCM3,
MCM4, MCM5, MCM6, MCM7, MCRIP1, MDK, MEA1, MELK, MESP1, METTL13, METTL27, METTL5, MFAP3L, MFAP4, MFRP, MFSD2A, MGP, MIF4GD, MIS18A, MKI67, MKKS, MLXIPL, MME, MMP11, MMP14,
MMP9, MND1, MOGAT2, MORN2, MPC2, MPPED1, MPZL1, MRC1, MRPL13, MRPL14, MRPL15, MRPL17, MRPL21, MRPL24, MRPL47, MRPL55, MRPL9, MRPS16, MRPS17, MRPS21, MRPS23, MSH2, MST1, MST1L, MT-ATP6,
MT-ATP8, MT-CO2, MT-CYB, MT-ND1, MT-ND2, MT-ND3, MT-ND4, MT-ND4L, MT-ND5, MT1X, MT2A, MTHFD1L, MTHFD2L, MTX1, MUC13, MUC3A, MUC3B, MUC6, MYBL2, MYL12A, MYL12B, MYL6, MYL6B, MYO18A, MYO7A,
MYOM2, MZF1, N4BP2L1, NAA20, NABP2, NACA, NAMPT, NAP1L1, NAT1, NAT2, NAXE, NCAPG, NCAPG2, NCAPH, NCAPH2, NCOR2, NCSTN, NDC80, NDRG2, NDRG3, NDUFA1, NDUFA12, NDUFA13, NDUFA2, NDUFA7,
NDUFA8, NDUFAF2, NDUFAF8, NDUFB6, NDUFB9, NDUFC2, NDUFC2-KCTD14, NDUFS4, NDUFS6, NDUFS8, NECAB3, NEDD4L, NEDD8, NEIL1, NEK2, NELFE, NENF, NES, NEU1, NEU4, NFKBIE, NFKBIL1, NFKBIZ, NGFR, NHP2,
NHSL3, NIPAL2, NKTR, NMB, NME1, NME1-NME2, NME2, NME2P1, NNMT, NOL7, NOMO1, NOMO2, NOMO3, NOPCHAP1, NOTCH3, NPC1L1, NPC2, NPM1, NPM3, NPY1R, NQO1, NR1I2, NR2C2AP, NR4A1, NREP,
NRG1, NRM, NSA2, NSL1, NSMCE1, NSMCE2, NSUN5, NSUN5P2, NT5DC2, NTAQ1, NTF3, NTPCR, NUDCD2, NUDT1, NUDT14, NUDT2, NUF2, NUP37, NUSAP1, NUTF2, OAT, OGDHL, OIP5, OIT3, OLA1,
OLFM2, OLFML2A, OLFML2B, OLFML3, OPTN, OR2I1, ORM1, ORM2, ORMDL2, OSGIN1, OST4, OXT, P3H4, P4HA2, PA2G4, PABPC1, PABPC3, PAFAH1B3, PALM3, PAMR1, PAN2, PAPSS1, PAQR4, PARP1, PARPBP,
PARVB, PBK, PBLD, PBXIP1, PCK1, PCLAF, PCNA, PDAP1, PDCD2L, PDCD5, PDCL3, PDE6D, PDGFA, PDGFB, PDGFRA, PDGFRB, PDIA3, PDIA6, PDZD11, PDZK1IP1, PEA15, PECAM1, PEG10, PEMT, PES1,
PET100, PEX11B, PFDN2, PFDN4, PFDN6, PGA3, PGA4, PGA5, PGGHG, PHB1, PHF19, PHLDA2, PHLDA3, PHPT1, PHYHD1, PHYKPL, PIGC, PIGT, PIGU, PIGY, PIK3IP1, PIK3R2, PILRB, PIR, PKM,
PKMYT1, PKN1, PLA2G2A, PLA2G4B, PLA2G4C, PLAC8, PLAU, PLCH2, PLIN1, PLIN4, PLIN5, PLK1, PLOD1, PLOD3, PLP2, PLSCR4, PLVAP, PLXNB1, PLXND1, PMF1, PMF1-BGLAP, PMVK, PNISR, PNN, PNPLA7,
POC1A, PODN, PODXL, POLA2, POLD1, POLR1H, POLR2G, POLR2J, POLR2J2, POLR2J3, POLR2K, POLR2L, POLR3C, PPDPF, PPIA, PPIB, PPIC, PPM1G, PPP1R11, PPP1R3B, PPP1R3C, PPP2R1A, PPT1, PRAP1, PRC1,
PRCC, PRDX5, PRELP, PRIM1, PRIM2, PRKCSH, PRKDC, PROZ, PRPF6, PRR11, PRSS1, PRSS2, PRSS3, PRSS3P2, PRSS53, PRSS8, PSEN2, PSENEN, PSMA6, PSMB10, PSMB3, PSMB4, PSMB5, PSMB9, PSMC3,
PSMC4, PSMD10, PSMD14, PSMD2, PSMD4, PSME1, PSME2, PSMG3, PSPH, PTCD1, PTGES3, PTGFRN, PTGIS, PTH1R, PTK2, PTMA, PTP4A3, PTPRS, PTRH2, PTTG1, PTTG2, PTTG3P, PUF60, PVALB, PXMP4,
PYCARD, PYCR1, PYCR2, PYGB, PYGO2, PZP, RAB11FIP4, RAB4A, RABIF, RAC1, RAC3, RACGAP1, RACK1, RAD21, RAD51, RAD51AP1, RAD51C, RALY, RAMAC, RAMACL, RAMP1, RAMP2, RAN, RAP2A, RASD1,
RASGEF1B, RASSF3, RBBP4, RBIS, RBM3, RBM34, RBM42, RBP7, RCAN1, RDH16, REC8, RECQL4, RELB, RETREG1, RFC3, RFC4, RFX5, RFXANK, RGCC, RGS10, RGS5, RHNO1, RHOA, RHOC, RIC3,
RIPK2, RIPOR3, RMI2, RNASE1, RNASEH2A, RNASET2, RND3, RNF152, RNF157, RNF181, RNF187, ROBO1, ROMO1, RPL12, RPL14, RPL15, RPL19, RPL22L1, RPL23, RPL23A, RPL24, RPL27, RPL27A, RPL28, RPL29,
RPL30, RPL31, RPL32, RPL35A, RPL36, RPL36A, RPL37, RPL37A, RPL37AP8, RPL38, RPL39, RPL39L, RPL4, RPL5, RPL6, RPL7, RPL8, RPLP0, RPLP0P6, RPLP1, RPLP2, RPN1, RPN2, RPP21, RPP40,
RPS10, RPS11, RPS13, RPS14, RPS16, RPS18, RPS19, RPS20, RPS21, RPS23, RPS24, RPS27, RPS4X, RPS6, RPS7, RPSA, RPSA2, RRAGD, RRM1, RRM2, RRP15, RRP9, RRS1, RSPO3, RSRP1,
RTL8A, RTL8B, RTL8C, RTN2, RTP4, RTRAF, RUFY3, RUSC1, RUVBL1, RUVBL2, S100A10, S100A11, S100A13, S100A4, S100A6, S100A8, S100A9, SAA1, SAA2, SAA4, SAC3D1, SACK1D, SACK1H, SAE1, SAMD1,
SAMD5, SAMM50, SATB1, SCAMP3, SCAMP5, SCARA3, SCD, SCNM1, SCPEP1, SDC2, SDS, SEC11C, SEC14L4, SEC31B, SEC61G, SECTM1, SELENOM, SEMA3F, SEMA3G, SERF1A, SERF1B, SERPINA3, SERPINB1, SERPIND1, SERPINE1,
SERPINH1, SERPINI1, SEZ6L2, SF3B4, SFN, SFRP5, SH3BGRL3, SHARPIN, SHC1, SHFL, SHISA4, SIK1, SKA1, SKA2, SKA3, SKAP1, SLAIN1, SLAMF8, SLC10A1, SLC11A1, SLC12A5, SLC13A5, SLC17A9, SLC22A1, SLC25A18,
SLC25A27, SLC25A37, SLC25A39, SLC25A47, SLC27A5, SLC28A1, SLC29A1, SLC35B2, SLC35F6, SLC38A6, SLC39A1, SLC39A14, SLC39A3, SLC39A5, SLC39A7, SLC3A1, SLC41A3, SLC43A2, SLC44A3, SLC46A3, SLC50A1, SLC51B, SLC52A1, SLC52A2, SLC61A1,
SLC6A13, SLC6A8, SLC7A2, SLC9D1, SLCO1B1, SLCO1B3, SLCO1B7, SMARCA4, SMARCE1, SMIM11, SMIM24, SMIM29, SMO, SMOX, SMS, SMYD2, SMYD3, SNAPIN, SNCG, SND1, SNF8, SNRPB, SNRPB2, SNRPC, SNRPD1,
SNRPD2, SNRPD3, SNRPE, SNRPF, SNU13, SNX15, SNX8, SOCS3, SORL1, SORT1, SOWAHA, SOX12, SOX18, SOX4, SOX9, SPA17, SPAG4, SPARC, SPARCL1, SPART, SPATC1L, SPATS2, SPC24, SPC25, SPCS1,
SPINK1, SPNS1, SPON2, SPP1, SPRR3, SPSB2, SPTBN2, SPTSSA, SQLE, SQSTM1, SRC, SRD5A2, SRD5A3, SRP14, SRP9, SRPX, SRRM2, SRSF11, SRXN1, SSR1, SSR2, SSR3, ST14, STAB2, STAP2,
STARD5, STAT1, STC1, STEAP3, STEAP4, STIP1, STK39, STMN1, STT3A, STXBP6, STYXL1, SUB1, SUCO, SULT1A1, SULT1A2, SULT1A3, SULT1A4, SULT1B1, SULT1C2, SULT1E1, SUMO2, SUPT4H1, SUSD4, SWAP70, SYNGR1,
SYNGR2, SYT7, SYT9, TACC3, TAF1C, TAF9, TAGLN2, TALDO1, TAP1, TAP2, TARBP1, TAT, TATDN1, TATDN3, TAX1BP1, TAX1BP3, TBC1D16, TBC1D7, TBCB, TBCC, TBCE, TBX15, TCEAL9, TCF19, TCIM,
TDO2, TDRKH, TEAD2, TEDC2, TENM1, TESC, TEX264, TFPT, TGFBI, TGM2, TGM3, THBS4, THEM6, THOC3, THOC7, THRSP, THY1, TIMM10, TIMM17B, TIMM9, TIPRL, TK1, TKT, TLCD1, TM4SF1,
TM4SF4, TM4SF5, TM7SF2, TMCO1, TMED3, TMED9, TMEM101, TMEM106C, TMEM132A, TMEM147, TMEM14A, TMEM14B, TMEM14C, TMEM14DP, TMEM14EP, TMEM150B, TMEM164, TMEM183A, TMEM183BP, TMEM184A, TMEM209, TMEM25, TMEM258, TMEM38B, TMEM45A,
TMEM45B, TMEM50A, TMEM82, TMEM9, TMEM97, TMEM98, TMSB10, TNFRSF12A, TNFRSF21, TNFRSF4, TNFSF14, TNS2, TOMM20, TOMM22, TOMM40, TOMM6, TOMM7, TOP2A, TOR3A, TP53BP2, TPGS2, TPM3, TPP1, TPPP2, TPPP3,
TPR, TPRG1, TPX2, TRAF2, TRAIP, TRAPPC2, TRAPPC2L, TREM2, TRIM16, TRIM16L, TRIM28, TRIM31, TRIM66, TRIP13, TRMT112, TRNP1, TROAP, TRPM8, TRPV4, TSEN15, TSLP, TSNAX, TSPAN15, TSPAN4, TSPAN8,
TSTD1, TTC36, TTC39A, TTC9, TUBA1A, TUBA1B, TUBA1C, TUBB, TUBB2A, TUBE1, TUBG1, TWF2, TXN, TXNDC12, TXNRD1, TYMS, TZMP1, UBA52, UBALD2, UBAP1L, UBD, UBE2A, UBE2C, UBE2M, UBE2Q1,
UBE2Q2, UBE2S, UBE2T, UBL5, UBL7, UBXN1, UCHL5, UCK2, UCP2, UFC1, UFD1, UGGT1, UGT1A10, UGT1A6, UGT1A7, UGT1A8, UGT1A9, UGT2B10, UGT2B11, UGT2B15, UGT2B17, UGT2B28, UGT2B4, UGT2B7, UHRF1,
UNC13D, UQCC2, UQCC5, UQCC6, UQCR10, UQCRB, UQCRH, UQCRHL, UROC1, USP9Y, UTP14A, UTP14C, UXS1, VAMP5, VARS1, VAT1, VBP1, VEGFA, VIL1, VIM, VIPR1, VIRMA, VNN1, VPS28, VPS33A,
VPS72, VRK1, VWF, VXN, WASHC5, WDR27, WDR72, WDR76, XAF1, XRCC1, XRCC6, XTBD1, YBEY, YIF1B, YIPF3, YJEFN3, YWHAZ, ZC3H13, ZCCHC10, ZCRB1, ZFP36, ZIC2, ZMAT2, ZMAT5, ZNF267,
ZNF585A, ZNF585B, ZNF687, ZNF706, ZNF775, ZNF836, ZNF841, ZNF880, ZP3, ZWINT
